P02773 S adenosylmethionine biosynthesis
Mus musculus, miEAA, miRWalk Pathways mature

microRNAs (3):
mmu-miR-541-5p mmu-miR-26a-5p mmu-miR-124-3p
